# transcription corepressor binding

Organism: Homo sapiens
Source: miEAA, miRPathDB GO Molecular function mature

microRNAs (25):
- hsa-miR-299-3p
- hsa-miR-194-3p
- hsa-miR-6887-5p
- hsa-miR-654-3p
- hsa-miR-342-5p
- hsa-let-7f-2-3p
- hsa-miR-4668-5p
- hsa-miR-4472
- hsa-miR-6870-5p
- hsa-miR-1233-5p
- hsa-miR-8076
- hsa-miR-6778-5p
- hsa-miR-4525
- hsa-miR-92a-3p
- hsa-miR-4264
- hsa-miR-1185-2-3p
- hsa-miR-3171
- hsa-miR-4447
- hsa-miR-1296-3p
- hsa-miR-5681a
- hsa-miR-1185-1-3p
- hsa-miR-7111-5p
- hsa-miR-4723-5p
- hsa-miR-3162-3p
- hsa-miR-5010-5p
